Gene set: PMC6449397-41467 2019 9533 MOESM10 ESM.xlsx-CDK8 25K Filtered analysed-Gene Names CDK8
Species: Homo sapiens
Database: Enrichr library Rummagene kinases
Study: PMC6449397
Set type: gene sets mined from supplementary tables of open-access papers
Resource: https://rummagene.com/

Genes (484):
MED13, NKAP, MRPL4, RP9, VCL, SF3B1, PSMD11, DHX15, ATP5F1A, RPL19, NDUFB10, SON, RARS1, P4HA1, RPL36, STMN1, SNRPE, ATP5PB, CCT7, DSG1, MYO5A, PSMA5, MYBBP1A, HNRNPU, G6PD,
EIF3A, PFN1, CDC5L, BUB3, KPNA2, RPS17, SNRNP40, COPA, ECH1, TARS1, MED15, ENY2, PGK1, S100A4, HNRNPF, SNRPD3, DSP, SRSF7, CS, ECHS1, PHGDH, VDAC1, IPO5, MCM3, CD59,
MDH2, U2AF2, PSMB5, RPL15, MYL6, RBBP4, RPS14, MISP, DDX20, EIF2S1, MYH9, AHNAK, YBX1, GPI, ARGLU1, ETFA, ANXA1, YWHAB, ATP2A2, RPL18, MED29, CALML5, LDHB, PKM, ARPC4,
PAICS, MRPS23, GAPDH, ATP5F1B, TRAP1, CAPRIN1, TAGLN2, MYO5B, NSUN2, LYZ, RAN, RPL30, TRMT112, HADHB, DDX41, XRCC5, RBM14, TRA2B, BAG2, DHX9, RPS5, GTPBP4, BASP1, RPL31, HNRNPCL1,
SNW1, ATP5PO, RPS15, ILF2, XAB2, PLEC, CALR, HNRNPC, PPIB, PRPF38A, PHB1, RPN1, PAM16, IARS1, SF3B3, GANAB, PCBP1, VIM, MED4, TUBA4A, ANP32A, DYNC1H1, PPIG, PRPF40A, PARP1,
CCNC, RPS27A, SNRNP200, SRSF11, NACA, RPLP1, PRPF6, MRPS21, DDX5, ABCF1, LUC7L, SNRNP70, RPL17, AZGP1, CCT2, DSG2, PES1, LRRC59, SNRPD2, RPSA2, PSMD2, PSMA6, PDIA3, JUP, LGALS3BP,
ARL6IP4, FAM120A, MCM7, RPL12, PTMA, UMOD, HNRNPDL, RPL9, BCLAF1, BSG, PSMB6, MED6, HSP90B2P, RUVBL1, CAPZA1, PTBP1, SETSIP, PRPF19, RPL29, FASN, HSPA9, SFPQ, ARG1, MAGED2, HSPA8,
PAXBP1, DDX17, ENO1, TFRC, MRPS31, SFSWAP, GPATCH4, CLTC, RPS7, RPL27A, ACTR3, TRMT10C, KRT18, CCT6A, EFTUD2, MED31, RPL5, EPRS1, MTHFD1, LDHA, CSE1L, CTPS1, SRP14, PA2G4, PSMC3,
MED9, TIMM50, TCP1, SRSF1, RPL7A, PRPF8, RPS11, SRRM2, PRKDC, PRDX3, LRPPRC, RRP1, SMARCA5, PSMC1, HSPE1, TXN, MED22, RBMX2, MED7, SET, RPL6, DDX46, VDAC2, PDIA6, RPLP2,
RACK1, PLIN3, MED30, KPNB1, PRDX6, RPN2, MED10, GART, MED20, CCDC59, C1QBP, TALDO1, GNG12, RPS8, PPIA, MED16, SEC22B, IPO7, TRIM28, XPO1, HNRNPL, CCT3, RBM22, RPS6, DAP3,
RPL18A, CCT5, SHMT2, ANP32B, CLIC1, HNRNPD, FH, MED11, RPS13, IQGAP1, HSPB1, GDI2, RPL11, HSD17B10, TRA2A, ATP5MK, HSP90B1, ACTR2, NUP93, GSTM3, RPS3A, ACTG1, RRM1, RPL32, RPS12,
ALDOA, RPL28, RAB7A, PRDX2, PUF60, ARCN1, TMEM109, CFL1, TBXT, RPL4, SRSF10, MRPS14, PRDX1, RBM25, DNAJA1, RPS29, ARPC1B, RPL3, SRSF3, RPS9, MYO1E, SLC25A3, CSTA, SF3B6, RPS2,
YWHAE, CKAP4, SRSF2, SSRP1, ASS1, NOP14, RPS16, LGALS1, XRCC6, NAP1L4, UQCRC1, ATXN10, THRAP3, ACLY, RPL24, SLC3A2, RPL23A, MRPS27, HNRNPK, RPL10A, BUD23, EPPK1, SND1, SRP68, COPG1,
FSCN1, HSP90AA1, NPM1, NUP205, ACADM, MED23, MDH1, HSP90AB3P, AARS1, EEF1B2, EEF1G, IMMT, LUC7L3, LMNB1, HSP90AA4P, EEF1D, SRSF9, TNPO1, VCP, GNAI3, HNRNPCL2, TPI1, EEF2, DSC1, SERPINH1,
ATP5MGL, CAT, SUB1, SREK1IP1, RBM39, LMNA, MYO1B, RPL34, FLNB, MYO5C, MRPL38, ARF4, TKT, MED21, SYNCRIP, CAND1, PRP4K, RPL27, HPD, CAPZB, SQSTM1, TMSB10, CPS1, MED24, EMD,
ZRANB2, ATP5F1C, RPS4X, GEMIN4, CFAP20, PTCD3, NONO, MAT2A, TUFM, PTMS, PFKP, DCAF13, CCT4, MATR3, FLNA, HSPA4, RPS25, SRRM1, GNB1, RPL13A, RPL7, RPL13, MRPS22, HSPA5, S100A11,
TCOF1, NAP1L1, MYO1C, SRSF6, TUBA1C, EIF4A3, MCM4, ATP5MG, PNISR, RPL14, RUVBL2, HSD17B11, RPS3, PARK7, SSR4, EZR, PHB2, NUCLEOLIN, RPSA, HSP90AB1, CANX, DARS1, RPS19, NUMA1, LUC7L2,
MSH6, ZCCHC17, HNRNPM, MED12, MRPS7, SERBP1, VARS1, SLC7A5, CDK1, SDHA, RPS24, FEN1, RPL8, RPL23, MED1, MRPL41, P4HB, U2SURP, FKBP4, HSPD1, MED8, UQCRC2, GNB2, EIF3L, HNRNPA2B1,
RBBP6, MED13L, HNRNPA0, YWHAG, ERH, CDK8, MED17, MED28, MED14, BST2, MAP4, MRPS5, UBA1, TRIP13, SLC25A5, CCT8, RPS20, RRP12, RBM14-RBM4, RPS23, ACTN4, PTPRF, ILF3, RPS18, YWHAZ,
CAVIN1, ANP32CP, PGAM5, HDGF, CKB, MED27, KHSRP, PCNA, HNRNPCL4
